Organism: Homo sapiens
Source: Harmonizome dataset HMDB Metabolites of Enzymes
Set type: metabolite
Association: protein-metabolite associations by manual literature curation
Measurement: association by literature curation

Genes (34):
APOA1 APOA4 APOA5 APOB APOC3 APOE CD36 CEL CES1 CETP CPT1A CPT1B CPT2 DGAT1 DGAT2 LIPA LIPC LIPE LIPF LIPG LPL MGLL MOGAT1 MOGAT2 MOGAT3
MTTP P4HB PLB1 PNLIP PNLIPRP1 PNLIPRP2 PNPLA3 PNPLA4 SLC27A1

Set: TG(20:3(5Z,8Z,11Z)/18:1(11Z)/22:6(4Z,7Z,10Z,13Z,16Z,19Z))
Link: http://www.hmdb.ca/metabolites/HMDB51047
